Transcription factor: PBX1 (PBX homeobox 1)
Species: Homo sapiens
Database: TransmiR v3, ChIP-seq

Level 1: binding at a predicted promoter (331):
hsa-mir-1303, hsa-mir-4668, hsa-mir-4477a, hsa-mir-6073, hsa-mir-192, hsa-mir-154, hsa-mir-4638, hsa-mir-141, hsa-mir-4752, hsa-mir-711, hsa-mir-4750, hsa-mir-4418, hsa-mir-625, hsa-mir-3150b, hsa-mir-6513, hsa-mir-10397, hsa-mir-874, hsa-mir-3678, hsa-mir-5787, hsa-mir-4505, hsa-mir-9-1, hsa-mir-6499, hsa-mir-3166, hsa-mir-939, hsa-mir-5195,
hsa-mir-139, hsa-mir-4794, hsa-mir-1302-10, hsa-mir-4655, hsa-mir-492, hsa-mir-8079, hsa-mir-511, hsa-mir-595, hsa-mir-4316, hsa-mir-3613, hsa-mir-4448, hsa-mir-6843, hsa-mir-1972-1, hsa-mir-4489, hsa-mir-3975, hsa-mir-603, hsa-mir-496, hsa-mir-410, hsa-mir-4802, hsa-mir-4304, hsa-mir-12128, hsa-mir-4496, hsa-mir-3180-1, hsa-mir-548b, hsa-mir-95,
hsa-mir-4437, hsa-mir-5192, hsa-mir-7845, hsa-mir-3680-1, hsa-mir-4761, hsa-mir-3202-2, hsa-mir-3188, hsa-mir-4665, hsa-mir-4514, hsa-mir-10396a, hsa-mir-6829, hsa-mir-194-2, hsa-mir-4646, hsa-mir-8057, hsa-mir-1470, hsa-mir-4672, hsa-mir-550a-3, hsa-mir-3155b, hsa-mir-4669, hsa-mir-4645, hsa-mir-4329, hsa-mir-1271, hsa-mir-548aj-1, hsa-mir-6800, hsa-mir-5000,
hsa-mir-101-2, hsa-mir-3609, hsa-mir-3621, hsa-mir-378i, hsa-mir-650, hsa-mir-4425, hsa-mir-3913-1, hsa-mir-12136, hsa-mir-128-2, hsa-mir-126, hsa-mir-486-1, hsa-mir-582, hsa-mir-4687, hsa-mir-5693, hsa-mir-1302-5, hsa-mir-3688-2, hsa-mir-4632, hsa-mir-563, hsa-mir-6883, hsa-mir-8063, hsa-mir-4649, hsa-mir-6882, hsa-mir-182, hsa-mir-541, hsa-mir-1231,
hsa-mir-3140, hsa-mir-4526, hsa-mir-29c, hsa-mir-1255b-2, hsa-mir-7109, hsa-mir-107, hsa-mir-578, hsa-mir-5093, hsa-mir-4310, hsa-mir-4536-1, hsa-mir-3183, hsa-mir-6511a-2, hsa-mir-3200, hsa-mir-4680, hsa-mir-497, hsa-mir-3198-1, hsa-mir-6822, hsa-mir-4522, hsa-mir-5010, hsa-mir-3611, hsa-mir-1286, hsa-mir-6077, hsa-mir-651, hsa-mir-3648-2, hsa-mir-639,
hsa-mir-11400, hsa-mir-8078, hsa-mir-6516, hsa-mir-3912, hsa-mir-4644, hsa-mir-3137, hsa-mir-4260, hsa-mir-3135a, hsa-mir-4793, hsa-mir-4636, hsa-mir-3945, hsa-mir-6880, hsa-mir-548ag-2, hsa-mir-5089, hsa-mir-3928, hsa-mir-3155a, hsa-mir-6751, hsa-mir-3913-2, hsa-mir-4284, hsa-mir-3927, hsa-mir-1200, hsa-mir-342, hsa-mir-197, hsa-mir-5194, hsa-mir-1225,
hsa-mir-4508, hsa-mir-3679, hsa-mir-4688, hsa-mir-5683, hsa-mir-4635, hsa-mir-3918, hsa-mir-125b-2, hsa-mir-4771-2, hsa-mir-5004, hsa-mir-6810, hsa-mir-4697, hsa-mir-6830, hsa-mir-3190, hsa-mir-7108, hsa-mir-661, hsa-mir-412, hsa-mir-5191, hsa-mir-6769b, hsa-mir-6766, hsa-mir-647, hsa-mir-499a, hsa-mir-9718, hsa-mir-12124, hsa-mir-4439, hsa-mir-12127,
hsa-mir-6129, hsa-mir-4763, hsa-mir-4462, hsa-mir-6777, hsa-mir-4531, hsa-mir-27a, hsa-mir-5700, hsa-mir-548h-2, hsa-mir-7850, hsa-mir-369, hsa-mir-6770-2, hsa-mir-1260a, hsa-mir-551a, hsa-mir-7114, hsa-mir-16-1, hsa-mir-3151, hsa-mir-670, hsa-mir-6127, hsa-mir-4736, hsa-mir-339, hsa-mir-6806, hsa-mir-3934, hsa-mir-2114, hsa-mir-7846, hsa-mir-3180-3,
hsa-mir-200c, hsa-mir-6865, hsa-mir-5087, hsa-mir-659, hsa-mir-4772, hsa-mir-3943, hsa-mir-4487, hsa-mir-3124, hsa-mir-4326, hsa-mir-4442, hsa-mir-3692, hsa-mir-4700, hsa-mir-1843, hsa-mir-568, hsa-mir-6864, hsa-mir-5188, hsa-mir-6755, hsa-mir-548at, hsa-mir-1234, hsa-mir-548f-3, hsa-mir-4758, hsa-mir-4486, hsa-mir-377, hsa-mir-4467, hsa-mir-4756,
hsa-mir-26b, hsa-mir-640, hsa-mir-7703, hsa-mir-4538, hsa-mir-4710, hsa-mir-8071-1, hsa-mir-1184-1, hsa-mir-99a, hsa-let-7b, hsa-mir-1305, hsa-mir-195, hsa-mir-1910, hsa-mir-3686, hsa-mir-9-2, hsa-mir-12120, hsa-mir-29b-2, hsa-mir-6849, hsa-mir-3143, hsa-mir-4667, hsa-mir-10393, hsa-mir-5704, hsa-mir-6529, hsa-mir-570, hsa-mir-6773, hsa-mir-10398,
hsa-mir-4506, hsa-mir-629, hsa-mir-1255b-1, hsa-mir-12122, hsa-mir-4716, hsa-mir-3199-1, hsa-mir-6089-1, hsa-mir-3925, hsa-mir-4269, hsa-mir-10394, hsa-mir-4712, hsa-mir-4513, hsa-mir-24-2, hsa-mir-1972-2, hsa-mir-33b, hsa-mir-7852, hsa-mir-6752, hsa-mir-6863, hsa-mir-4803, hsa-mir-151a, hsa-mir-15a, hsa-let-7a-3, hsa-mir-140, hsa-mir-3619, hsa-mir-1284,
hsa-mir-4420, hsa-mir-3180-4, hsa-mir-7151, hsa-mir-1180, hsa-mir-6782, hsa-mir-6753, hsa-mir-2276, hsa-mir-4773-2, hsa-mir-1537, hsa-mir-5090, hsa-mir-1296, hsa-mir-7973-2, hsa-mir-1247, hsa-mir-3649, hsa-mir-10392, hsa-mir-4537, hsa-mir-4746, hsa-mir-3145, hsa-mir-4751, hsa-mir-3186, hsa-mir-3159, hsa-mir-8089, hsa-mir-4530, hsa-mir-196a-2, hsa-mir-4764,
hsa-mir-4507, hsa-mir-4309, hsa-mir-548o, hsa-mir-3180-5, hsa-mir-3908, hsa-mir-10395, hsa-mir-3652, hsa-mir-153-2, hsa-mir-4539, hsa-mir-23a, hsa-mir-6754, hsa-mir-4693, hsa-mir-656, hsa-let-7c, hsa-mir-409, hsa-mir-607, hsa-mir-6785, hsa-mir-4726, hsa-mir-642b, hsa-mir-3180-2, hsa-mir-5190, hsa-mir-1914, hsa-mir-6796, hsa-mir-129-2, hsa-mir-7159,
hsa-mir-4747, hsa-mir-6859-2, hsa-mir-5571, hsa-mir-5685, hsa-mir-12119, hsa-mir-4755

Level 2: binding at a promoter supported by high-throughput data (346):
hsa-let-7a-1, hsa-let-7d, hsa-let-7f-1, hsa-mir-103a-2, hsa-mir-106b, hsa-mir-1178, hsa-mir-1183, hsa-mir-1243, hsa-mir-1244-1, hsa-mir-1248, hsa-mir-1249, hsa-mir-1252, hsa-mir-1254-1, hsa-mir-1255a, hsa-mir-1266, hsa-mir-1270, hsa-mir-1273d, hsa-mir-1273h, hsa-mir-1276, hsa-mir-128-1, hsa-mir-1281, hsa-mir-1287, hsa-mir-1290, hsa-mir-1291, hsa-mir-1293,
hsa-mir-1302-4, hsa-mir-1306, hsa-mir-1307, hsa-mir-1322, hsa-mir-142, hsa-mir-146a, hsa-mir-148b, hsa-mir-150, hsa-mir-1539, hsa-mir-17, hsa-mir-181a-1, hsa-mir-181a-2, hsa-mir-181b-1, hsa-mir-181b-2, hsa-mir-185, hsa-mir-188, hsa-mir-18a, hsa-mir-1908, hsa-mir-191, hsa-mir-1913, hsa-mir-1976, hsa-mir-199b, hsa-mir-19a, hsa-mir-19b-1, hsa-mir-20a,
hsa-mir-21, hsa-mir-2110, hsa-mir-22, hsa-mir-223, hsa-mir-2277, hsa-mir-2355, hsa-mir-2467, hsa-mir-25, hsa-mir-2861, hsa-mir-296, hsa-mir-298, hsa-mir-29a, hsa-mir-29b-1, hsa-mir-301a, hsa-mir-3064, hsa-mir-30a, hsa-mir-30b, hsa-mir-30c-1, hsa-mir-30c-2, hsa-mir-30d, hsa-mir-30e, hsa-mir-3120, hsa-mir-3125, hsa-mir-3128, hsa-mir-3129,
hsa-mir-3134, hsa-mir-3138, hsa-mir-3142, hsa-mir-3146, hsa-mir-3150a, hsa-mir-3153, hsa-mir-3154, hsa-mir-3157, hsa-mir-3158-1, hsa-mir-3162, hsa-mir-3163, hsa-mir-3165, hsa-mir-3175, hsa-mir-3177, hsa-mir-3179-1, hsa-mir-3179-4, hsa-mir-3181, hsa-mir-3198-2, hsa-mir-3199-2, hsa-mir-32, hsa-mir-320a, hsa-mir-320e, hsa-mir-324, hsa-mir-33a, hsa-mir-34a,
hsa-mir-3605, hsa-mir-3610, hsa-mir-3614, hsa-mir-3618, hsa-mir-362, hsa-mir-3654, hsa-mir-3655, hsa-mir-3657, hsa-mir-3659, hsa-mir-3680-2, hsa-mir-3684, hsa-mir-378d-2, hsa-mir-378e, hsa-mir-3909, hsa-mir-3916, hsa-mir-3917, hsa-mir-3922, hsa-mir-3940, hsa-mir-3960, hsa-mir-425, hsa-mir-4258, hsa-mir-4263, hsa-mir-4281, hsa-mir-4312, hsa-mir-4315-1,
hsa-mir-4315-2, hsa-mir-4421, hsa-mir-4423, hsa-mir-4432, hsa-mir-4440, hsa-mir-4441, hsa-mir-4444-1, hsa-mir-4449, hsa-mir-4452, hsa-mir-4457, hsa-mir-4459, hsa-mir-4470, hsa-mir-4479, hsa-mir-4480, hsa-mir-4482, hsa-mir-4485, hsa-mir-4504, hsa-mir-4511, hsa-mir-4512, hsa-mir-4517, hsa-mir-4518, hsa-mir-4523, hsa-mir-4525, hsa-mir-454, hsa-mir-4639,
hsa-mir-4648, hsa-mir-4651, hsa-mir-4654, hsa-mir-4657, hsa-mir-4676, hsa-mir-4677, hsa-mir-4690, hsa-mir-4691, hsa-mir-4695, hsa-mir-4698, hsa-mir-4709, hsa-mir-4721, hsa-mir-4727, hsa-mir-4729, hsa-mir-4730, hsa-mir-4738, hsa-mir-4743, hsa-mir-4745, hsa-mir-4748, hsa-mir-4753, hsa-mir-4762, hsa-mir-4769, hsa-mir-4774, hsa-mir-4779, hsa-mir-4781,
hsa-mir-4782, hsa-mir-4796, hsa-mir-4800, hsa-mir-4999, hsa-mir-5001, hsa-mir-500a, hsa-mir-500b, hsa-mir-501, hsa-mir-502, hsa-mir-5047, hsa-mir-5088, hsa-mir-5096, hsa-mir-5187, hsa-mir-5189, hsa-mir-532, hsa-mir-544b, hsa-mir-548ac, hsa-mir-548an, hsa-mir-548aw, hsa-mir-548bb, hsa-mir-548d-1, hsa-mir-548e, hsa-mir-548h-3, hsa-mir-548o-2, hsa-mir-548p,
hsa-mir-548v, hsa-mir-550a-1, hsa-mir-550a-2, hsa-mir-554, hsa-mir-555, hsa-mir-556, hsa-mir-558, hsa-mir-5585, hsa-mir-562, hsa-mir-5682, hsa-mir-5688, hsa-mir-569, hsa-mir-5690, hsa-mir-5695, hsa-mir-5706, hsa-mir-571, hsa-mir-580, hsa-mir-581, hsa-mir-583, hsa-mir-593, hsa-mir-599, hsa-mir-6079, hsa-mir-612, hsa-mir-6124, hsa-mir-6125,
hsa-mir-613, hsa-mir-616, hsa-mir-620, hsa-mir-624, hsa-mir-628, hsa-mir-630, hsa-mir-636, hsa-mir-637, hsa-mir-638, hsa-mir-641, hsa-mir-648, hsa-mir-6500, hsa-mir-6501, hsa-mir-6505, hsa-mir-6508, hsa-mir-6509, hsa-mir-6511a-1, hsa-mir-6511b-1, hsa-mir-6511b-2, hsa-mir-6514, hsa-mir-6515, hsa-mir-658, hsa-mir-660, hsa-mir-664a, hsa-mir-671,
hsa-mir-6721, hsa-mir-6722, hsa-mir-6726, hsa-mir-6728, hsa-mir-6729, hsa-mir-6730, hsa-mir-6731, hsa-mir-6733, hsa-mir-6734, hsa-mir-6735, hsa-mir-6737, hsa-mir-6739, hsa-mir-6741, hsa-mir-6747, hsa-mir-6748, hsa-mir-6749, hsa-mir-6750, hsa-mir-6758, hsa-mir-6759, hsa-mir-676, hsa-mir-6762, hsa-mir-6765, hsa-mir-6769a, hsa-mir-6770-1, hsa-mir-6770-3,
hsa-mir-6774, hsa-mir-6775, hsa-mir-6788, hsa-mir-6791, hsa-mir-6793, hsa-mir-6797, hsa-mir-6798, hsa-mir-6799, hsa-mir-6801, hsa-mir-6802, hsa-mir-6803, hsa-mir-6804, hsa-mir-6805, hsa-mir-6816, hsa-mir-6817, hsa-mir-6819, hsa-mir-6823, hsa-mir-6831, hsa-mir-6832, hsa-mir-6833, hsa-mir-6834, hsa-mir-6835, hsa-mir-6837, hsa-mir-6838, hsa-mir-6839,
hsa-mir-6840, hsa-mir-6842, hsa-mir-6844, hsa-mir-6847, hsa-mir-6848, hsa-mir-6851, hsa-mir-6854, hsa-mir-6855, hsa-mir-6859-3, hsa-mir-6861, hsa-mir-6869, hsa-mir-6871, hsa-mir-6873, hsa-mir-6874, hsa-mir-6878, hsa-mir-6879, hsa-mir-6881, hsa-mir-6886, hsa-mir-7-1, hsa-mir-7111, hsa-mir-7113, hsa-mir-761, hsa-mir-762, hsa-mir-769, hsa-mir-7705,
hsa-mir-7706, hsa-mir-7847, hsa-mir-7848, hsa-mir-7853, hsa-mir-7855, hsa-mir-8064, hsa-mir-8066, hsa-mir-8072, hsa-mir-8082, hsa-mir-8086, hsa-mir-875, hsa-mir-887, hsa-mir-92a-1, hsa-mir-93, hsa-mir-933, hsa-mir-937, hsa-mir-941-1, hsa-mir-941-2, hsa-mir-941-3, hsa-mir-941-4, hsa-mir-941-5
